microRNA set: negative regulation of attachment of mitotic spindle microtubules to kinetochore (GO:1902424)
Species: Mus musculus
Database: miEAA, GO Annotations indirect mature

microRNAs (12):
- mmu-miR-138-5p
- mmu-miR-146b-5p
- mmu-miR-195a-5p
- mmu-miR-199a-5p
- mmu-miR-200a-3p
- mmu-miR-204-5p
- mmu-miR-217-5p
- mmu-miR-22-3p
- mmu-miR-29b-3p
- mmu-miR-34a-5p
- mmu-miR-7b-5p
- mmu-miR-9-5p
